Chief cell, Gastric gland
Mus musculus, CellMarker 2.0

Papers: Chief cell plasticity is the origin of metaplasia following acute injury in the stomach mucosa. Gut 2021 (PMID 34497145)
Tissue: Gastric gland
Condition: normal

Marker genes (2):
- Gper1 (G protein-coupled estrogen receptor 1): experiment (PMID 34497145)
- Mif (macrophage migration inhibitory factor (glycosylation-inhibiting factor)): reported as GIF; experiment (PMID 34497145)
